MLS002706776
Homo sapiens, DSigDB

Evidence: PubChem bioassay activity

Targets (2):
- CASP6 (caspase 6)
- DNMT1 (DNA methyltransferase 1)
